# PMC4607885-srep15293-s3.xls-T Vs C down-Unnamed 33

Organism: Homo sapiens
Source: Enrichr library Rummagene signatures
Set type: gene sets mined from supplementary tables of open-access papers
Resource: https://rummagene.com/

Labelled down (19):
- MOB2 (MOB kinase activator 2)
- PVRIG (PVR related immunoglobulin domain containing)
- PLAGL1 (PLAG1 like zinc finger 1)
- EHBP1 (EH domain binding protein 1)
- PAM (peptidylglycine alpha-amidating monooxygenase)
- TRAF3IP3 (TRAF3 interacting protein 3)
- SETSIP (SET like protein)
- SDCCAG8 (SHH signaling and ciliogenesis regulator SDCCAG8)
- LOXL1 (lysyl oxidase like 1)
- AKT3 (AKT serine/threonine kinase 3)
- ANTXR2 (ANTXR cell adhesion molecule 2)
- HAND2 (heart and neural crest derivatives expressed 2)
- CLDN14 (claudin 14)
- PAK3 (p21 (RAC1) activated kinase 3)
- CTSD (cathepsin D)
- STAG3 (STAG3 cohesin complex component)
- HECW1 (HECT, C2 and WW domain containing E3 ubiquitin protein ligase 1)
- SET (SET nuclear proto-oncogene)
- SH3PXD2A (SH3 and PX domains 2A)

Study: PMC4607885
